GO term: acetyl-CoA synthetase activity
Species: Dictyostelium discoideum
Database: Gene Ontology annotations
Description: Catalysis of the reaction: acetate + ATP + CoA = acetyl-CoA + AMP + diphosphate.
Identifier: GO:0003987
Synonyms: acetate-CoA ligase activity; acetyl-coenzyme A synthetase activity
Parent terms: is a CoA-ligase activity
Aspect: molecular function
Evidence codes: IBA biological aspect of ancestor; IEA electronic annotation; ISS sequence or structural similarity

Genes annotated directly (3):
- acsA (acetyl-CoA ligase): enables, IEA; IBA; ISS PMID:15733068
- aslB (hypothetical protein): enables, IEA; ISS
- aslA-1 (hypothetical protein): enables, ISS PMID:15733068
